microRNA set: AC152410.1
Species: Mus musculus
Database: miEAA, NPInter precursor

microRNAs (3):
- mmu-mir-152
- mmu-mir-148a
- mmu-mir-148b
